Organism: Homo sapiens
Source: miEAA, miRPathDB GO Cellular component mature

microRNAs (15):
- hsa-let-7a-5p
- hsa-miR-100-5p
- hsa-miR-1260b
- hsa-miR-149-5p
- hsa-miR-16-5p
- hsa-miR-186-5p
- hsa-miR-324-3p
- hsa-miR-328-3p
- hsa-miR-4433a-5p
- hsa-miR-4682
- hsa-miR-615-3p
- hsa-miR-652-3p
- hsa-miR-6889-5p
- hsa-miR-744-5p
- hsa-miR-99a-5p

microRNA set: polysome
